Organism: Drosophila melanogaster
Source: Alliance of Genome Resources curated wild-type expression

Genes expressed here (340):
- Acat2: (embryonic stage 14, RNA in situ); (embryonic stage 13, RNA in situ); 2 more
- AdamTS-B: (embryonic stage 14, RNA in situ); (embryonic stage 16, RNA in situ); 2 more
- alphaCOP (Coat Protein (coatomer) alpha): (embryonic stage 13, RNA in situ); (embryonic stage 15, RNA in situ); 2 more
- Amph: (embryonic stage 14, RNA in situ); (embryonic stage 15, RNA in situ); 2 more
- AnxB11: (embryonic stage 16, RNA in situ); (embryonic stage 13, RNA in situ); 2 more
- ap: (embryonic stage 15, RNA in situ); (embryonic stage 13, RNA in situ); 2 more
- apt: (embryonic stage 15, RNA in situ); (embryonic stage 13, RNA in situ); 2 more
- ASPP: (embryonic stage 15, RNA in situ); (embryonic stage 13, RNA in situ); 2 more
- Awh: (embryonic stage 13, RNA in situ); (embryonic stage 15, RNA in situ); 2 more
- bab2 (bric a brac 2): (embryonic stage 16, RNA in situ); (embryonic stage 15, RNA in situ); 2 more
- babos: (embryonic stage 14, RNA in situ); (embryonic stage 13, RNA in situ); 2 more
- bbg: (embryonic stage 13, RNA in situ); (embryonic stage 16, RNA in situ); 2 more
- BicD: (embryonic stage 15, RNA in situ); (embryonic stage 16, RNA in situ); 2 more
- Blimp-1: (embryonic stage 13, RNA in situ); (embryonic stage 15, RNA in situ); 2 more
- bmm: (embryonic stage 13, RNA in situ); (embryonic stage 14, RNA in situ); 2 more
- bou: (embryonic stage 14, RNA in situ); (embryonic stage 13, RNA in situ); 2 more
- bowl: (embryonic stage 15, RNA in situ); (embryonic stage 14, RNA in situ); 2 more
- btsz: (embryonic stage 13, RNA in situ); (embryonic stage 16, RNA in situ); 2 more
- Cad74A: (embryonic stage 14, RNA in situ); (embryonic stage 13, RNA in situ); 2 more
- Cad96Ca: (embryonic stage 15, RNA in situ); (embryonic stage 13, RNA in situ); 2 more
- Ccdc85 (Ccdc85): (embryonic stage 14, RNA in situ); (embryonic stage 15, RNA in situ); 2 more
- Cda5: (embryonic stage 14, RNA in situ); (embryonic stage 13, RNA in situ); 2 more
- CG10171: (embryonic stage 13, RNA in situ); (embryonic stage 14, RNA in situ); 2 more
- CG10208: (embryonic stage 14, RNA in situ); (embryonic stage 15, RNA in situ); 2 more
- CG10211: (embryonic stage 16, RNA in situ); (embryonic stage 15, RNA in situ); 2 more
- CG10359: (embryonic stage 15, RNA in situ); (embryonic stage 13, RNA in situ); 2 more
- CG10413: (embryonic stage 15, RNA in situ); (embryonic stage 14, RNA in situ); 2 more
- CG10657: (embryonic stage 16, RNA in situ); (embryonic stage 14, RNA in situ); 2 more
- CG10936: (embryonic stage 13, RNA in situ); (embryonic stage 16, RNA in situ); 2 more
- CG10939: (embryonic stage 15, RNA in situ); (embryonic stage 14, RNA in situ); 2 more
- CG1103: (embryonic stage 13, RNA in situ); (embryonic stage 14, RNA in situ); 2 more
- CG11069: (embryonic stage 13, RNA in situ); (embryonic stage 14, RNA in situ); 2 more
- CG11275: (embryonic stage 13, RNA in situ); (embryonic stage 16, RNA in situ); 2 more
- CG11790: (embryonic stage 14, RNA in situ); (embryonic stage 15, RNA in situ); 2 more
- CG11836: (embryonic stage 16, RNA in situ); (embryonic stage 14, RNA in situ); 2 more
- CG12075: (embryonic stage 16, RNA in situ); (embryonic stage 13, RNA in situ); 2 more
- CG12268: (embryonic stage 13, RNA in situ); (embryonic stage 16, RNA in situ); 2 more
- CG12384: (embryonic stage 15, RNA in situ); (embryonic stage 14, RNA in situ); 2 more
- CG12581: (embryonic stage 14, RNA in situ); (embryonic stage 15, RNA in situ); 2 more
- CG1273: (embryonic stage 16, RNA in situ); (embryonic stage 15, RNA in situ); 2 more
- CG13217: (embryonic stage 15, RNA in situ); (embryonic stage 16, RNA in situ); 2 more
- CG13297 (uncharacterized protein): (embryonic stage 15, RNA in situ); (embryonic stage 14, RNA in situ); 2 more
- CG13300: (embryonic stage 13, RNA in situ); (embryonic stage 15, RNA in situ); 2 more
- CG13506: (embryonic stage 15, RNA in situ); (embryonic stage 16, RNA in situ); 2 more
- CG13607: (embryonic stage 16, RNA in situ); (embryonic stage 14, RNA in situ); 2 more
- CG13627: (embryonic stage 16, RNA in situ); (embryonic stage 15, RNA in situ); 2 more
- CG13631: (embryonic stage 13, RNA in situ); (embryonic stage 16, RNA in situ); 2 more
- CG13698: (embryonic stage 15, RNA in situ); (embryonic stage 13, RNA in situ); 2 more
- CG13875: (embryonic stage 16, RNA in situ); (embryonic stage 13, RNA in situ); 2 more
- CG14107: (embryonic stage 15, RNA in situ); (embryonic stage 13, RNA in situ); 2 more
- CG14511: (embryonic stage 13, RNA in situ); (embryonic stage 15, RNA in situ); 2 more
- CG14626: (embryonic stage 16, RNA in situ); (embryonic stage 13, RNA in situ); 2 more
- CG14860: (embryonic stage 13, RNA in situ); (embryonic stage 14, RNA in situ); 2 more
- CG14866: (embryonic stage 15, RNA in situ); (embryonic stage 14, RNA in situ); 2 more
- CG14960: (embryonic stage 16, RNA in situ); (embryonic stage 14, RNA in situ); 2 more
- CG16786: (embryonic stage 13, RNA in situ); (embryonic stage 14, RNA in situ); 2 more
- CG17032: (embryonic stage 13, RNA in situ); (embryonic stage 16, RNA in situ); 2 more
- CG17121: (embryonic stage 15, RNA in situ); (embryonic stage 13, RNA in situ); 2 more
- CG17272: (embryonic stage 16, RNA in situ); (embryonic stage 13, RNA in situ); 2 more
- CG17321: (embryonic stage 14, RNA in situ); (embryonic stage 15, RNA in situ); 2 more
- CG17600: (embryonic stage 14, RNA in situ); (embryonic stage 15, RNA in situ); 2 more
- CG17786: (embryonic stage 16, RNA in situ); (embryonic stage 15, RNA in situ); 2 more
- CG1806: (embryonic stage 13, RNA in situ); (embryonic stage 14, RNA in situ); 2 more
- CG2150: (embryonic stage 15, RNA in situ); (embryonic stage 13, RNA in situ); 2 more
- CG2157: (embryonic stage 13, RNA in situ); (embryonic stage 15, RNA in situ); 2 more
- CG30440: (embryonic stage 15, RNA in situ); (embryonic stage 13, RNA in situ); 2 more
- CG31036: (embryonic stage 13, RNA in situ); (embryonic stage 15, RNA in situ); 2 more
- CG31121: (embryonic stage 13, RNA in situ); (embryonic stage 16, RNA in situ); 2 more
- CG31145: (embryonic stage 13, RNA in situ); (embryonic stage 16, RNA in situ); 2 more
- CG31344: (embryonic stage 16, RNA in situ); (embryonic stage 13, RNA in situ); 2 more
- CG31559: (embryonic stage 15, RNA in situ); (embryonic stage 13, RNA in situ); 2 more
- CG31871: (embryonic stage 14, RNA in situ); (embryonic stage 13, RNA in situ); 2 more
- CG32354: (embryonic stage 13, RNA in situ); (embryonic stage 16, RNA in situ); 2 more
- CG32694: (embryonic stage 16, RNA in situ); (embryonic stage 14, RNA in situ); 2 more
- CG33672 (uncharacterized protein): (embryonic stage 16, RNA in situ); (embryonic stage 14, RNA in situ); 2 more
- CG3376: (embryonic stage 15, RNA in situ); (embryonic stage 16, RNA in situ); 2 more
- CG3630: (embryonic stage 13, RNA in situ); (embryonic stage 16, RNA in situ); 2 more
- CG3842: (embryonic stage 16, RNA in situ); (embryonic stage 13, RNA in situ); 2 more
- CG41520 (uncharacterized protein): (embryonic stage 16, RNA in situ); (embryonic stage 14, RNA in situ); 2 more
- CG42268: (embryonic stage 15, RNA in situ); (embryonic stage 16, RNA in situ); 2 more
- CG42331: (embryonic stage 16, RNA in situ); (embryonic stage 15, RNA in situ); 2 more
- CG43366: (embryonic stage 14, RNA in situ); (embryonic stage 15, RNA in situ); 2 more
- CG43386: (embryonic stage 13, RNA in situ); (embryonic stage 14, RNA in situ); 2 more
- CG44085: (embryonic stage 14, RNA in situ); (embryonic stage 15, RNA in situ); 2 more
- CG45064: (embryonic stage 13, RNA in situ); (embryonic stage 14, RNA in situ); 2 more
- CG45065: (embryonic stage 13, RNA in situ); (embryonic stage 15, RNA in situ); 2 more
- CG4612: (embryonic stage 16, RNA in situ); (embryonic stage 14, RNA in situ); 2 more
- CG4678: (embryonic stage 16, RNA in situ); (embryonic stage 13, RNA in situ); 2 more
- CG4702: (embryonic stage 13, RNA in situ); (embryonic stage 15, RNA in situ); 2 more
- CG5885 (uncharacterized protein): (embryonic stage 13, RNA in situ); (embryonic stage 16, RNA in situ); 2 more
- CG5928: (embryonic stage 16, RNA in situ); (embryonic stage 14, RNA in situ); 2 more
- CG6040: (embryonic stage 15, RNA in situ); (embryonic stage 16, RNA in situ); 2 more
- CG6051: (embryonic stage 13, RNA in situ); (embryonic stage 14, RNA in situ); 2 more
- CG6118: (embryonic stage 14, RNA in situ); (embryonic stage 15, RNA in situ); 2 more
- CG6484: (embryonic stage 16, RNA in situ); (embryonic stage 13, RNA in situ); 2 more
- CG6739: (embryonic stage 13, RNA in situ); (embryonic stage 16, RNA in situ); 2 more
- CG6847 (uncharacterized protein): (embryonic stage 16, RNA in situ); (embryonic stage 15, RNA in situ); 2 more
- CG7675: (embryonic stage 13, RNA in situ); (embryonic stage 15, RNA in situ); 2 more
- CG8001: (embryonic stage 13, RNA in situ); (embryonic stage 14, RNA in situ); 2 more
- CG8089: (embryonic stage 14, RNA in situ); (embryonic stage 15, RNA in situ); 2 more
- CG8180 (uncharacterized protein): (embryonic stage 14, RNA in situ); (embryonic stage 13, RNA in situ); 2 more
- CG8249: (embryonic stage 15, RNA in situ); (embryonic stage 13, RNA in situ); 2 more
- CG8303: (embryonic stage 13, RNA in situ); (embryonic stage 14, RNA in situ); 2 more
- CG8547: (embryonic stage 14, RNA in situ); (embryonic stage 16, RNA in situ); 2 more
- CG8568: (embryonic stage 15, RNA in situ); (embryonic stage 16, RNA in situ); 2 more
- CG9083: (embryonic stage 13, RNA in situ); (embryonic stage 16, RNA in situ); 2 more
- CG9300: (embryonic stage 14, RNA in situ); (embryonic stage 16, RNA in situ); 2 more
- CG9302: (embryonic stage 13, RNA in situ); (embryonic stage 15, RNA in situ); 2 more
- CG9400: (embryonic stage 15, RNA in situ); (embryonic stage 14, RNA in situ); 2 more
- CG9628: (embryonic stage 15, RNA in situ); (embryonic stage 14, RNA in situ); 2 more
- CG9691 (uncharacterized protein): (embryonic stage 16, RNA in situ); (embryonic stage 13, RNA in situ); 2 more
- CG9747: (embryonic stage 15, RNA in situ); (embryonic stage 14, RNA in situ); 2 more
- cher: (embryonic stage 14, RNA in situ); (embryonic stage 13, RNA in situ); 2 more
- ChLD3: (embryonic stage 16, RNA in situ); (embryonic stage 15, RNA in situ); 2 more
- Cht10 (Chitinase 10): (embryonic stage 13, RNA in situ); (embryonic stage 16, RNA in situ); 2 more
- ckn: (embryonic stage 14, RNA in situ); (embryonic stage 13, RNA in situ); 2 more
- cnc: (embryonic stage 13, RNA in situ); (embryonic stage 15, RNA in situ); 2 more
- cold: (embryonic stage 16, RNA in situ); (embryonic stage 14, RNA in situ); 2 more
- comm2: (embryonic stage 13, RNA in situ); (embryonic stage 15, RNA in situ); 2 more
- Cont: (embryonic stage 16, RNA in situ); (embryonic stage 15, RNA in situ); 2 more
- Coop (Corepressor of Pangolin): (embryonic stage 15, RNA in situ); (embryonic stage 13, RNA in situ); 2 more
- cora: (embryonic stage 14, RNA in situ); (embryonic stage 16, RNA in situ); 2 more
- Cpr23B: (embryonic stage 16, RNA in situ); (embryonic stage 13, RNA in situ); 2 more
- Cpr50Cb: (embryonic stage 13, RNA in situ); (embryonic stage 15, RNA in situ); 2 more
- Cpr56F: (embryonic stage 13, RNA in situ); (embryonic stage 15, RNA in situ); 2 more
- Cpr62Bc: (embryonic stage 14, RNA in situ); (embryonic stage 16, RNA in situ); 2 more
- Cpr65Av: (embryonic stage 13, RNA in situ); (embryonic stage 16, RNA in situ); 2 more
- Cpr66D: (embryonic stage 13, RNA in situ); (embryonic stage 15, RNA in situ); 2 more
- crim: (embryonic stage 13, RNA in situ); (embryonic stage 15, RNA in situ); 2 more
- croc: (embryonic stage 14, RNA in situ); (embryonic stage 15, RNA in situ); 2 more
- crok: (embryonic stage 14, RNA in situ); (embryonic stage 15, RNA in situ); 2 more
- Cyp18a1: (embryonic stage 15, RNA in situ); (embryonic stage 13, RNA in situ); 2 more
- Cyp301a1: (embryonic stage 13, RNA in situ); (embryonic stage 15, RNA in situ); 2 more
- cysu: (embryonic stage 16, RNA in situ); (embryonic stage 14, RNA in situ); 2 more
- D: (embryonic stage 13, RNA in situ); (embryonic stage 16, RNA in situ); 2 more
- Delta (delta): (embryonic stage 14, RNA in situ); (embryonic stage 16, RNA in situ); 2 more
- dlp: (embryonic stage 13, RNA in situ); (embryonic stage 15, RNA in situ); 2 more
- Dp1: (embryonic stage 16, RNA in situ); (embryonic stage 14, RNA in situ); 2 more
- dsx-c73A (doublesex cognate 73A): (embryonic stage 16, RNA in situ); (embryonic stage 15, RNA in situ); 2 more
- Dyro: (embryonic stage 14, RNA in situ); (embryonic stage 15, RNA in situ); 2 more
- E(spl)m7-HLH: (embryonic stage 14, RNA in situ); (embryonic stage 13, RNA in situ); 2 more
- E(spl)mbeta-HLH: (embryonic stage 15, RNA in situ); (embryonic stage 13, RNA in situ); 2 more
- EbpIII: (embryonic stage 15, RNA in situ); (embryonic stage 13, RNA in situ); 2 more
- ect: (embryonic stage 13, RNA in situ); (embryonic stage 14, RNA in situ); 2 more
- ed (echinoid): (embryonic stage 13, RNA in situ); (embryonic stage 14, RNA in situ); 2 more
- egl: (embryonic stage 16, RNA in situ); (embryonic stage 13, RNA in situ); 2 more
- Eglp4: (embryonic stage 13, RNA in situ); (embryonic stage 16, RNA in situ); 2 more
- eIF2Bdelta: (embryonic stage 15, RNA in situ); (embryonic stage 16, RNA in situ); 2 more
- Elovl7: (embryonic stage 14, RNA in situ); (embryonic stage 16, RNA in situ); 2 more
- emp: (embryonic stage 16, RNA in situ); (embryonic stage 13, RNA in situ); 2 more
- eRF3: (embryonic stage 14, RNA in situ); (embryonic stage 13, RNA in situ); 2 more
- ergic53: (embryonic stage 16, RNA in situ); (embryonic stage 13, RNA in situ); 2 more
- ERp60: (embryonic stage 16, RNA in situ); (embryonic stage 13, RNA in situ); 2 more
- Fatp1: (embryonic stage 14, RNA in situ); (embryonic stage 16, RNA in situ); 2 more
- Fbxl7: (embryonic stage 14, RNA in situ); (embryonic stage 16, RNA in situ); 2 more
- Fdx2: (embryonic stage 14, RNA in situ); (embryonic stage 16, RNA in situ); 2 more
- fj: (embryonic stage 15, RNA in situ); (embryonic stage 13, RNA in situ); 2 more
- fng: (embryonic stage 15, RNA in situ); (embryonic stage 14, RNA in situ); 2 more
- for: (embryonic stage 15, RNA in situ); (embryonic stage 14, RNA in situ); 2 more
- foxo: (embryonic stage 13, RNA in situ); (embryonic stage 16, RNA in situ); 2 more
- ft: (embryonic stage 16, RNA in situ); (embryonic stage 14, RNA in situ); 2 more
- fus: (embryonic stage 13, RNA in situ); (embryonic stage 15, RNA in situ); 2 more
- fzo: (embryonic stage 16, RNA in situ); (embryonic stage 14, RNA in situ); 2 more
- Gbs-70E: (embryonic stage 16, RNA in situ); (embryonic stage 13, RNA in situ); 2 more
- Gdap1: (embryonic stage 15, RNA in situ); (embryonic stage 14, RNA in situ); 2 more
- Gdi (GDP dissociation inhibitor): (embryonic stage 16, RNA in situ); (embryonic stage 13, RNA in situ); 2 more
- geko: (embryonic stage 15, RNA in situ); (embryonic stage 14, RNA in situ); 2 more
- gem (gemini): (embryonic stage 15, RNA in situ); (embryonic stage 16, RNA in situ); 2 more
- Gfat2: (embryonic stage 15, RNA in situ); (embryonic stage 13, RNA in situ); 2 more
- GILT1: (embryonic stage 14, RNA in situ); (embryonic stage 15, RNA in situ); 2 more
- GlcAT-I: (embryonic stage 15, RNA in situ); (embryonic stage 16, RNA in situ); 2 more
- glob1: (embryonic stage 13, RNA in situ); (embryonic stage 15, RNA in situ); 2 more
- grnd: (embryonic stage 16, RNA in situ); (embryonic stage 13, RNA in situ); 2 more
- Grp170: (embryonic stage 16, RNA in situ); (embryonic stage 15, RNA in situ); 2 more
- gsb: (embryonic stage 15, RNA in situ); (embryonic stage 13, RNA in situ); 2 more
- gsb-n: (embryonic stage 16, RNA in situ); (embryonic stage 15, RNA in situ); 2 more
- GstE6: (embryonic stage 16, RNA in situ); (embryonic stage 15, RNA in situ); 2 more
- gukh: (embryonic stage 14, RNA in situ); (embryonic stage 16, RNA in situ); 2 more
- Hacd1: (embryonic stage 16, RNA in situ); (embryonic stage 15, RNA in situ); 2 more
- Hex-A: (embryonic stage 13, RNA in situ); (embryonic stage 16, RNA in situ); 2 more
- Hexo1: (embryonic stage 14, RNA in situ); (embryonic stage 15, RNA in situ); 2 more
- HGTX: (embryonic stage 14, RNA in situ); (embryonic stage 13, RNA in situ); 2 more
- hid: (embryonic stage 15, RNA in situ); (embryonic stage 13, RNA in situ); 2 more
- Hmgs: (embryonic stage 14, RNA in situ); (embryonic stage 16, RNA in situ); 2 more
- hoka: (embryonic stage 13, RNA in situ); (embryonic stage 16, RNA in situ); 2 more
- Hr3: (embryonic stage 13, RNA in situ); (embryonic stage 14, RNA in situ); 2 more
- Hr39: (embryonic stage 14, RNA in situ); (embryonic stage 15, RNA in situ); 2 more
- Hr78: (embryonic stage 15, RNA in situ); (embryonic stage 13, RNA in situ); 2 more
- Hsdl2: (embryonic stage 15, RNA in situ); (embryonic stage 14, RNA in situ); 2 more
- ich: (embryonic stage 13, RNA in situ); (embryonic stage 14, RNA in situ); 2 more
- Idh: (embryonic stage 13, RNA in situ); (embryonic stage 16, RNA in situ); 2 more
- ihog: (embryonic stage 14, RNA in situ); (embryonic stage 15, RNA in situ); 2 more
- ImpL1: (embryonic stage 14, RNA in situ); (embryonic stage 15, RNA in situ); 2 more
- Inx2: (embryonic stage 13, RNA in situ); (embryonic stage 15, RNA in situ); 2 more
- Inx3: (embryonic stage 13, RNA in situ); (embryonic stage 15, RNA in situ); 2 more
- Ip6k: (embryonic stage 14, RNA in situ); (embryonic stage 16, RNA in situ); 2 more
- Jhbp2: (embryonic stage 14, RNA in situ); (embryonic stage 16, RNA in situ); 2 more
- Jupiter: (embryonic stage 13, RNA in situ); (embryonic stage 16, RNA in situ); 2 more
- Kank: (embryonic stage 16, RNA in situ); (embryonic stage 14, RNA in situ); 2 more
- Kdsr: (embryonic stage 13, RNA in situ); (embryonic stage 15, RNA in situ); 2 more
- ken: (embryonic stage 14, RNA in situ); (embryonic stage 13, RNA in situ); 2 more
- kkv: (embryonic stage 16, RNA in situ); (embryonic stage 13, RNA in situ); 2 more
- Klc: (embryonic stage 15, RNA in situ); (embryonic stage 16, RNA in situ); 2 more
- kmr: (embryonic stage 16, RNA in situ); (embryonic stage 13, RNA in situ); 2 more
- KrT95D: (embryonic stage 15, RNA in situ); (embryonic stage 14, RNA in situ); 2 more
- kst: (embryonic stage 13, RNA in situ); (embryonic stage 14, RNA in situ); 2 more
- kune: (embryonic stage 13, RNA in situ); (embryonic stage 15, RNA in situ); 2 more
- l(1)G0289 (lethal (1) G0289): (embryonic stage 15, RNA in situ); (embryonic stage 14, RNA in situ); 2 more
- Lac: (embryonic stage 15, RNA in situ); (embryonic stage 14, RNA in situ); 2 more
- LamC: (embryonic stage 15, RNA in situ); (embryonic stage 14, RNA in situ); 2 more
- Lim1 (LIM homeobox 1): (embryonic stage 14, RNA in situ); (embryonic stage 13, RNA in situ); 2 more
- link: (embryonic stage 15, RNA in situ); (embryonic stage 14, RNA in situ); 2 more
- lqfR: (embryonic stage 14, RNA in situ); (embryonic stage 15, RNA in situ); 2 more
- Meltrin: (embryonic stage 14, RNA in situ); (embryonic stage 15, RNA in situ); 2 more
- mgl: (embryonic stage 15, RNA in situ); (embryonic stage 16, RNA in situ); 2 more
- MICAL-like: (embryonic stage 13, RNA in situ); (embryonic stage 14, RNA in situ); 2 more
- mid: (embryonic stage 15, RNA in situ); (embryonic stage 16, RNA in situ); 2 more
- mld (molting defective): (embryonic stage 16, RNA in situ); (embryonic stage 14, RNA in situ); 2 more
- Muc11A: (embryonic stage 14, RNA in situ); (embryonic stage 13, RNA in situ); 2 more
- Mvd: (embryonic stage 13, RNA in situ); (embryonic stage 16, RNA in situ); 2 more
- Mvk: (embryonic stage 15, RNA in situ); (embryonic stage 13, RNA in situ); 2 more
- Myo31DF (Myosin 31DF): (embryonic stage 15, RNA in situ); (embryonic stage 14, RNA in situ); 2 more
- N: (embryonic stage 14, RNA in situ); (embryonic stage 15, RNA in situ); 2 more
- nahoda: (embryonic stage 15, RNA in situ); (embryonic stage 16, RNA in situ); 2 more
- NC2beta (Negative Cofactor 2beta): (embryonic stage 16, RNA in situ); (embryonic stage 13, RNA in situ); 2 more
- nclb (no child left behind): (embryonic stage 13, RNA in situ); (embryonic stage 14, RNA in situ); 2 more
- neo: (embryonic stage 14, RNA in situ); (embryonic stage 16, RNA in situ); 2 more
- Nep2: (embryonic stage 16, RNA in situ); (embryonic stage 14, RNA in situ); 2 more
- NHP2: (embryonic stage 15, RNA in situ); (embryonic stage 13, RNA in situ); 2 more
- Nost (Nostrin): (embryonic stage 15, RNA in situ); (embryonic stage 13, RNA in situ); 2 more
- Npc2b: (embryonic stage 14, RNA in situ); (embryonic stage 13, RNA in situ); 3 more
- nrv1: (embryonic stage 14, RNA in situ); (embryonic stage 15, RNA in situ); 2 more
- Nt5b: (embryonic stage 14, RNA in situ); (embryonic stage 16, RNA in situ); 2 more
- nub: (embryonic stage 14, RNA in situ); (embryonic stage 16, RNA in situ); 2 more
- Oatp33Eb: (embryonic stage 13, RNA in situ); (embryonic stage 14, RNA in situ); 2 more
- obst-A: (embryonic stage 15, RNA in situ); (embryonic stage 16, RNA in situ); 2 more
- obst-B: (embryonic stage 15, RNA in situ); (embryonic stage 14, RNA in situ); 2 more
- oc: (embryonic stage 14, RNA in situ); (embryonic stage 16, RNA in situ); 2 more
- OdsH: (embryonic stage 13, RNA in situ); (embryonic stage 16, RNA in situ); 2 more
- ogre: (embryonic stage 14, RNA in situ); (embryonic stage 16, RNA in situ); 2 more
- Osi14: (embryonic stage 15, RNA in situ); (embryonic stage 16, RNA in situ); 2 more
- Osi17 (Osiris 17): (embryonic stage 13, RNA in situ); (embryonic stage 14, RNA in situ); 2 more
- Osi2: (embryonic stage 16, RNA in situ); (embryonic stage 14, RNA in situ); 2 more
- Osi24: (embryonic stage 13, RNA in situ); (embryonic stage 15, RNA in situ); 2 more
- Osi6: (embryonic stage 16, RNA in situ); (embryonic stage 15, RNA in situ); 2 more
- Osi7: (embryonic stage 15, RNA in situ); (embryonic stage 14, RNA in situ); 2 more
- osp: (embryonic stage 13, RNA in situ); (embryonic stage 16, RNA in situ); 2 more
- out: (embryonic stage 14, RNA in situ); (embryonic stage 15, RNA in situ); 2 more
- Pal1: (embryonic stage 13, RNA in situ); (embryonic stage 15, RNA in situ); 2 more
- PAPLA1: (embryonic stage 16, RNA in situ); (embryonic stage 13, RNA in situ); 2 more
- pasi1 (pasiflora 1): (embryonic stage 13, RNA in situ); (embryonic stage 14, RNA in situ); 2 more
- pdgy: (embryonic stage 14, RNA in situ); (embryonic stage 13, RNA in situ); 2 more
- Pdss2: (embryonic stage 16, RNA in situ); (embryonic stage 15, RNA in situ); 2 more
- Pex11c (Peroxin 11c): (embryonic stage 16, RNA in situ); (embryonic stage 13, RNA in situ); 2 more
- Pgant1: (embryonic stage 13, RNA in situ); (embryonic stage 14, RNA in situ); 2 more
- Pgant5: (embryonic stage 13, RNA in situ); (embryonic stage 15, RNA in situ); 2 more
- Pgant7: (embryonic stage 14, RNA in situ); (embryonic stage 16, RNA in situ); 2 more
- Pld: (embryonic stage 14, RNA in situ); (embryonic stage 15, RNA in situ); 2 more
- ple: (embryonic stage 16, RNA in situ); (embryonic stage 15, RNA in situ); 2 more
- Ppa: (embryonic stage 14, RNA in situ); (embryonic stage 16, RNA in situ); 2 more
- prage: (embryonic stage 14, RNA in situ); (embryonic stage 16, RNA in situ); 2 more
- Prx2: (embryonic stage 15, RNA in situ); (embryonic stage 14, RNA in situ); 2 more
- pxb: (embryonic stage 13, RNA in situ); (embryonic stage 14, RNA in situ); 2 more
- pyd: (embryonic stage 16, RNA in situ); (embryonic stage 13, RNA in situ); 2 more
- QC: (embryonic stage 13, RNA in situ); (embryonic stage 16, RNA in situ); 2 more
- qless: (embryonic stage 14, RNA in situ); (embryonic stage 15, RNA in situ); 2 more
- qsm (quasimodo): (embryonic stage 14, RNA in situ); (embryonic stage 15, RNA in situ); 2 more
- qua: (embryonic stage 15, RNA in situ); (embryonic stage 16, RNA in situ); 2 more
- Rab23: (embryonic stage 15, RNA in situ); (embryonic stage 14, RNA in situ); 2 more
- ranshi: (embryonic stage 13, RNA in situ); (embryonic stage 14, RNA in situ); 2 more
- rau: (embryonic stage 14, RNA in situ); (embryonic stage 15, RNA in situ); 2 more
- reb: (embryonic stage 15, RNA in situ); (embryonic stage 14, RNA in situ); 2 more
- retn: (embryonic stage 14, RNA in situ); (embryonic stage 15, RNA in situ); 2 more
- RhoGEF64C: (embryonic stage 15, RNA in situ); (embryonic stage 16, RNA in situ); 2 more
- RhoU: (embryonic stage 15, RNA in situ); (embryonic stage 13, RNA in situ); 2 more
- Rip11: (embryonic stage 16, RNA in situ); (embryonic stage 13, RNA in situ); 2 more
- RnrS: (embryonic stage 14, RNA in situ); (embryonic stage 16, RNA in situ); 2 more
- rols: (embryonic stage 15, RNA in situ); (embryonic stage 14, RNA in situ); 2 more
- RpL3: (embryonic stage 14, RNA in situ); (embryonic stage 15, RNA in situ); 2 more
- Rsod: (embryonic stage 15, RNA in situ); (embryonic stage 16, RNA in situ); 2 more
- Rtnl1: (embryonic stage 13, RNA in situ); (embryonic stage 15, RNA in situ); 2 more
- SAK: (embryonic stage 15, RNA in situ); (embryonic stage 13, RNA in situ); 2 more
- sano: (embryonic stage 16, RNA in situ); (embryonic stage 13, RNA in situ); 2 more
- Sans: (embryonic stage 16, RNA in situ); (embryonic stage 14, RNA in situ); 2 more
- scrib: (embryonic stage 16, RNA in situ); (embryonic stage 14, RNA in situ); 2 more
- scro: (embryonic stage 14, RNA in situ); (embryonic stage 15, RNA in situ); 2 more
- Sec61alpha: (embryonic stage 13, RNA in situ); (embryonic stage 16, RNA in situ); 2 more
- Sec63: (embryonic stage 15, RNA in situ); (embryonic stage 16, RNA in situ); 2 more
- Sema5c: (embryonic stage 16, RNA in situ); (embryonic stage 14, RNA in situ); 2 more
- Ser: (embryonic stage, in situ reporter) PMID:9716725
- shg: (embryonic stage 15, RNA in situ); (embryonic stage 16, RNA in situ); 2 more
- Shrm: (embryonic stage 14, RNA in situ); (embryonic stage 13, RNA in situ); 2 more
- snu: (embryonic stage 16, RNA in situ); (embryonic stage 15, RNA in situ); 2 more
- sog: (embryonic stage 15, RNA in situ); (embryonic stage 13, RNA in situ); 2 more
- Sox21b: (embryonic stage 13, RNA in situ); (embryonic stage 16, RNA in situ); 2 more
- Spec2: (embryonic stage 16, RNA in situ); (embryonic stage 15, RNA in situ); 2 more
- spir: (embryonic stage 16, RNA in situ); (embryonic stage 14, RNA in situ); 2 more
- Spn100A: (embryonic stage 14, RNA in situ); (embryonic stage 15, RNA in situ); 2 more
- Spn27A: (embryonic stage 16, RNA in situ); (embryonic stage 14, RNA in situ); 2 more
- Spn42Da: (embryonic stage 16, RNA in situ); (embryonic stage 14, RNA in situ); 2 more
- Spn42De: (embryonic stage 14, RNA in situ); (embryonic stage 13, RNA in situ); 2 more
- Spn88Ea: (embryonic stage 13, RNA in situ); (embryonic stage 16, RNA in situ); 2 more
- spz5: (embryonic stage 14, RNA in situ); (embryonic stage 15, RNA in situ); 2 more
- Stt3B: (embryonic stage 13, RNA in situ); (embryonic stage 16, RNA in situ); 2 more
- stv: (embryonic stage 15, RNA in situ); (embryonic stage 16, RNA in situ); 2 more
- Svil (Supervillin): (embryonic stage 16, RNA in situ); (embryonic stage 13, RNA in situ); 2 more
- Tapdelta: (embryonic stage 16, RNA in situ); (embryonic stage 15, RNA in situ); 2 more
- Targ2: (embryonic stage 14, RNA in situ); (embryonic stage 13, RNA in situ); 2 more
- Tdc1: (embryonic stage 16, RNA in situ); (embryonic stage 15, RNA in situ); 2 more
- tkv: (embryonic stage 16, RNA in situ); (embryonic stage 14, RNA in situ); 2 more
- Tmem214: (embryonic stage 15, RNA in situ); (embryonic stage 13, RNA in situ); 2 more
- Tmhs: (embryonic stage 14, RNA in situ); (embryonic stage 13, RNA in situ); 2 more
- Tpc1: (embryonic stage 14, RNA in situ); (embryonic stage 13, RNA in situ); 2 more
- TppII: (embryonic stage 14, RNA in situ); (embryonic stage 15, RNA in situ); 2 more
- TRAM: (embryonic stage 13, RNA in situ); (embryonic stage 15, RNA in situ); 2 more
- trn (tartan): (embryonic stage 13, RNA in situ); (embryonic stage 14, RNA in situ); 2 more
- trol: (embryonic stage 13, RNA in situ); (embryonic stage 15, RNA in situ); 2 more
- Tsf2 (Transferrin 2): (embryonic stage 14, RNA in situ); (embryonic stage 16, RNA in situ); 2 more
- Tsp42Ea: (embryonic stage 15, RNA in situ); (embryonic stage 16, RNA in situ); 2 more
- Tsp42Ee: (embryonic stage 14, RNA in situ); (embryonic stage 16, RNA in situ); 2 more
- Tsp74F: (embryonic stage 15, RNA in situ); (embryonic stage 16, RNA in situ); 2 more
- ttk: (embryonic stage 16, RNA in situ); (embryonic stage 15, RNA in situ); 2 more
- tw: (embryonic stage 14, RNA in situ); (embryonic stage 16, RNA in situ); 2 more
- TwdlC (TweedleC): (embryonic stage 14, RNA in situ); (embryonic stage 13, RNA in situ); 2 more
- TwdlT: (embryonic stage 14, RNA in situ); (embryonic stage 13, RNA in situ); 2 more
- Uba5: (embryonic stage 14, RNA in situ); (embryonic stage 15, RNA in situ); 2 more
- Ube4A: (embryonic stage 16, RNA in situ); (embryonic stage 13, RNA in situ); 2 more
- Vajk2: (embryonic stage 14, RNA in situ); (embryonic stage 15, RNA in situ); 2 more
- Vajk4: (embryonic stage 13, RNA in situ); (embryonic stage 14, RNA in situ); 2 more
- vari: (embryonic stage 15, RNA in situ); (embryonic stage 14, RNA in situ); 2 more
- Vdup1: (embryonic stage 13, RNA in situ); (embryonic stage 16, RNA in situ); 2 more
- Wdr62: (embryonic stage 14, RNA in situ); (embryonic stage 13, RNA in situ); 2 more
- wg: (embryonic stage 14, RNA in situ); (embryonic stage 15, RNA in situ); 2 more
- wgn: (embryonic stage 16, RNA in situ); (embryonic stage 14, RNA in situ); 2 more
- wrm1: (embryonic stage 16, RNA in situ); (embryonic stage 14, RNA in situ); 2 more
- wrm2: (embryonic stage 16, RNA in situ); (embryonic stage 14, RNA in situ); 2 more
- wus: (embryonic stage 13, RNA in situ); (embryonic stage 16, RNA in situ); 2 more
- Xbp1: (embryonic stage 15, RNA in situ); (embryonic stage 13, RNA in situ); 2 more
- Zasp52: (embryonic stage 14, RNA in situ); (embryonic stage 15, RNA in situ); 2 more
- zld (zelda): (embryonic stage 15, RNA in situ); (embryonic stage 13, RNA in situ); 2 more

Structure: embryonic hypopharynx
Roof of the embryonic pharynx.
Identifier: FBbt:00005613
Parent terms: is a hypopharynx; part of embryonic foregut
